Organism: Homo sapiens
Source: miEAA, miRTarBase mature

microRNAs (55):
- hsa-miR-106b-5p
- hsa-miR-16-5p
- hsa-miR-6853-5p
- hsa-miR-103a-3p
- hsa-miR-302d-3p
- hsa-miR-20b-5p
- hsa-miR-526b-3p
- hsa-miR-4272
- hsa-miR-106a-5p
- hsa-miR-2116-5p
- hsa-miR-4726-5p
- hsa-miR-7159-5p
- hsa-miR-520g-3p
- hsa-miR-425-5p
- hsa-miR-6504-3p
- hsa-miR-2113
- hsa-miR-17-5p
- hsa-miR-1287-5p
- hsa-miR-512-3p
- hsa-miR-520b-3p
- hsa-miR-520e-3p
- hsa-miR-3135b
- hsa-miR-22-5p
- hsa-miR-124-3p
- hsa-miR-186-3p
- hsa-miR-372-3p
- hsa-miR-335-3p
- hsa-miR-20a-5p
- hsa-miR-520c-3p
- hsa-miR-5010-3p
- hsa-miR-520a-3p
- hsa-miR-302c-3p
- hsa-miR-4677-5p
- hsa-miR-520d-3p
- hsa-miR-4640-5p
- hsa-miR-421
- hsa-miR-6740-3p
- hsa-miR-6128
- hsa-miR-505-3p
- hsa-miR-4711-5p
- hsa-miR-302b-3p
- hsa-miR-93-5p
- hsa-miR-373-3p
- hsa-miR-302e
- hsa-miR-519d-3p
- hsa-miR-302a-3p
- hsa-miR-124-5p
- hsa-miR-1292-3p
- hsa-miR-6508-3p
- hsa-miR-375-3p
- hsa-miR-7151-3p
- hsa-miR-520h
- hsa-miR-150-5p
- hsa-miR-128-3p
- hsa-miR-4438

microRNA set: FAM89A
